DNM2 (Homo sapiens): relations recorded in MSigDB transcription factor motif sets

DNM2 has its expression controlled by ETS2; SP1; TBP; ZBTB14.